Neurologic Manifestations
Homo sapiens, Comparative Toxicogenomics Database

Identifier: MESH:D009461

Marker or mechanism genes (6):
- ATP7A (ATPase copper transporting alpha): PMID 22815746, 23064757
- CNDP1 (carnosine dipeptidase 1): PMID 4673339
- PITX3 (paired like homeodomain 3): PMID 16565358
- PLAT (plasminogen activator, tissue type): PMID 22436003, 23876515, 29651748
- TRP73: PMID 24190996
- ALDH5A1 (aldehyde dehydrogenase 5 family member A1): PMID 29031482

Therapeutic target genes (2):
- GDNF (glial cell derived neurotrophic factor): PMID 19894114
- PLAT (plasminogen activator, tissue type): PMID 22436003, 23876515, 29651748
